ICD10:J98
Homo sapiens, DISEASES (Jensen lab), knowledge channel; confidence from 1 to 5

Genes annotated directly: confidence 5, MedlinePlus (57):
ALK KEAP1 PARN ERBB2 STK11 TSC1 ROS1 TSC2 BRAF SFTPC PRKN TOLLIP TLR3 MAPT DSP RIT1 STN1 IRF1 RASSF1 ATP11A MAP2K1 TERC AKAP13 SLC34A2 DKC1
EGFR TINF2 SMARCA4 TP53 HLA-DRB1 MUC5B DPP9 TERT PPP2R1B KRAS IVD RB1 DLEC1 FAM13A RET CDKN2A SFTPA1 MAP3K8 NRG1 RTEL1 MET PTEN PIK3CA NRAS HLA-DPB1
TGFB1 SFTPA2 DDR2 NF1 ELMOD2 ABCA3 MICA
